Organism: Homo sapiens
Source: Harmonizome dataset GO Biological Process Annotations 2015
Set type: biological process

Genes (8):
APOA2 APOA5 APOC2 APOE CETP LCAT LIPC LPL

Set: triglyceride-rich lipoprotein particle remodeling
The acquisition, loss or modification of a protein or lipid within a triglyceride-rich lipoprotein particle, including the hydrolysis of triglyceride by lipoprotein lipase, with the subsequent loss of free fatty acid, and the transfer of cholesterol esters to a triglyceride-rich lipoprotein particle by cholesteryl ester transfer protein (CETP), with the simultaneous transfer of triglyceride from a triglyceride-rich lipoprotein particle. (Gene Ontology, GO_0034370)
Link: http://amigo.geneontology.org/amigo/term/GO:0034370
